Compound: PD234025
Species: Homo sapiens
Database: Probes & Drugs

Targets (5):
- RORC (RAR related orphan receptor C): biochemical pActivity 4.85
- SKA: biochemical pActivity 4.82
- NPSR1 (neuropeptide S receptor 1): biochemical pActivity 4.9
- ALDH1A1 (aldehyde dehydrogenase 1 family member A1): biochemical pActivity 5.1
- FTL (ferritin light chain): biochemical pActivity 6.1
